GMP biosynthetic process
Canis lupus familiaris, Gene Ontology annotations

The chemical reactions and pathways resulting in the formation of GMP, guanosine monophosphate.

Identifier: GO:0006177
Synonyms: GMP anabolism; GMP biosynthesis; GMP formation; GMP synthesis
Parent terms: is a purine ribonucleotide biosynthetic process; is a purine ribonucleoside monophosphate biosynthetic process; is a GMP metabolic process
Child terms with annotated genes: GMP salvage (4)
Aspect: biological process
Evidence codes: IBA biological aspect of ancestor; IEA electronic annotation

Genes annotated directly (1):
- GMPS (guanine monophosphate synthase): involved in, IEA; IBA

Genes annotated directly: involved in, IEA (7):
- GART (phosphoribosylglycinamide formyltransferase, phosphoribosylglycinamide synthetase, phosphoribosylaminoimidazole synthetase)
- PFAS (phosphoribosylformylglycinamidine synthase)
- IMPDH2 (inosine monophosphate dehydrogenase 2)
- ATIC (5-aminoimidazole-4-carboxamide ribonucleotide formyltransferase/IMP cyclohydrolase)
- ADSL (adenylosuccinate lyase)
- PPAT (phosphoribosyl pyrophosphate amidotransferase)
- IMPDH1 (inosine monophosphate dehydrogenase 1)

Further genes annotated to more specific terms (4):
APRT A0A8I3NBQ2 ADA HPRT1
